# thymocyte migration (GO:0072679)

Organism: Mus musculus
Source: miEAA, GO Annotations indirect mature

microRNAs (2):
- mmu-miR-124-3p
- mmu-miR-320-3p
